Organism: Homo sapiens
Source: Harmonizome dataset GeneSigDB Published Gene Signatures
Set type: PubMedID
Association: gene-PubMedID associations by PubMedID of publication reporting gene signature
Measurement: association by data aggregation

Genes (10):
- NQO1 (NAD(P)H quinone dehydrogenase 1)
- ACTB (actin beta)
- GPX2 (glutathione peroxidase 2)
- NECTIN3 (nectin cell adhesion molecule 3)
- CYP1B1 (cytochrome P450 family 1 subfamily B member 1)
- IFITM1 (interferon induced transmembrane protein 1)
- JUNB (JunB proto-oncogene, AP-1 transcription factor subunit)
- SRXN1 (sulfiredoxin 1)
- CYP1A1 (cytochrome P450 family 1 subfamily A member 1)
- ALDH3A1 (aldehyde dehydrogenase 3 family member A1)

Gene list: 19118092-Table2
Study: PMID:19118092
Link: http://genesigdb.org/genesigdb/signaturedetail.jsp?signatureId=19118092-Table2
